# PHP 501 trifluoroacetate

Organism: Homo sapiens
Source: Probes & Drugs

Targets (16):
- GABRA1 (gamma-aminobutyric acid type A receptor subunit alpha1): biochemical pActivity 8.55
- GABRA2 (gamma-aminobutyric acid type A receptor subunit alpha2): biochemical pActivity 8.55
- GABRG3 (gamma-aminobutyric acid type A receptor subunit gamma3): biochemical pActivity 8.55
- GABRQ (gamma-aminobutyric acid type A receptor subunit theta): biochemical pActivity 8.55
- GABRA5 (gamma-aminobutyric acid type A receptor subunit alpha5): biochemical pActivity 8.55
- GABRA3 (gamma-aminobutyric acid type A receptor subunit alpha3): biochemical pActivity 8.55
- GABRD (gamma-aminobutyric acid type A receptor subunit delta): biochemical pActivity 8.55
- GABRB3 (gamma-aminobutyric acid type A receptor subunit beta3): biochemical pActivity 8.55
- GABRA4 (gamma-aminobutyric acid type A receptor subunit alpha4): biochemical pActivity 8.55
- GABRG1 (gamma-aminobutyric acid type A receptor subunit gamma1): biochemical pActivity 8.55
- GABRB2 (gamma-aminobutyric acid type A receptor subunit beta2): biochemical pActivity 8.55
- GABRB1 (gamma-aminobutyric acid type A receptor subunit beta1): biochemical pActivity 8.55
- GABRE (gamma-aminobutyric acid type A receptor subunit epsilon): biochemical pActivity 8.55
- GABRG2 (gamma-aminobutyric acid type A receptor subunit gamma2): biochemical pActivity 8.55
- GABRP (gamma-aminobutyric acid type A receptor subunit pi): biochemical pActivity 8.55
- GABRA6 (gamma-aminobutyric acid type A receptor subunit alpha6): biochemical pActivity 8.55
